# BACH1 (BTB domain and CNC homolog 1)

Organism: Homo sapiens
Source: ChEA3 tissue library, fibroblast
Content: genes co-expressed with the factor in samples of this tissue

Co-expressed genes (300):
ARFGEF2, RLIM, SMCHD1, MED13, RP11-73B8.2, ZNF699, DYRK1A, SMG1P1, SP3, HIPK3, LIFR, H2AC19, FBXW11, ZNF460, SMG1P3, PLCG2, SEC23A, TRIO, ACAP2, PANK3, MIB1, MAPK9, ICE1, RNF169, CEP192,
ZBED6, NUFIP2, RELL1, ATM, ZNF841, H2AC11, NCOA3, ZFP30, FOXN2, BNIP3P30, H1-2, SETX, TAOK1, PRKCE, ATP11B, FEM1B, RNMT, ZDBF2, MCFD2, MSH6, H2BC18, HECTD1, ZNF479, BRWD1, KLHL11,
VN1R88P, ZNF736, ZNF805, CHD6, H1-4, PRKAA1, NCKAP1, SMAD5, NAB1, DIDO1, ITCH, ZNF354B, RANBP2, RC3H2, PRKAR1A, BNIP3P35, TRIP12, SMG1, AFF4, SLC9A3P2, DDX6, NRIP1, SPRED1, AACSP1, AFAP1,
VCPIP1, ZNF723, HSPA13, BIRC6, TASOR2, PDS5A, RBM15, RBM39, PPP4R2, HAPSTR1, DNAJC10, PLLP, YES1, ZNF354C, ACSL4, APPBP2, OR2L13, GNA13, CRYBG3, AC002310.11, MRGBP, ITGAV, RALGAPB, SMAD4, ARHGAP5,
ZC3H12C, H2AC13, RLF, EIF4B, GOLPH3, AC004004.2, BTAF1, ADARB1, OR7E19P, AL109923.1, MCL1, H3C10, DHRS2, RP11-17E4.1, TRAPPC10, DMXL1, H1-5, LNPEP, SOCS5, FNDC3B, AHR, WDR74, OTULIN, SKP2, C1QL4,
BTBD1, ITPRID2, PCNX1, TASOR, RAB8B, FAT1, DLG1, ZNF492, UBTFL3, LMBRD2, ZNF638, CEP120, ZKSCAN8, JMY, HDLBP, PURB, RYKP1, OR7H1P, RIC1, H2AC20, SLF2, BNIP3P31, CHSY1, OR2C3, MARK2P11,
SPIRE1, COL5A2, NBAS, FRS2, H2BC21, DDX17, PDE4D, LMAN1, ZBTB1, CREBZF, ZNF733P, ATP13A3, TNPO1, SEC24A, BLTP1, C5orf24, KLHL15, ZFYVE9, H2BC8, ESCO2, HIPK1, WDFY3, H3C3, TCFL5, TTC3,
CAB39, FRG2EP, SPAG9, TIPARP, MON2, LTN1, RAB23, SACS, H3C7, ARHGEF28, TNKS2, GFPT1, SLC4A7, EPB41L5, ZNF263, UBE3A, OSBPL8, RYK, H2AC6, MED13L, TLK2, FRYL, PLOD2, FAM91A1, RALGAPA1,
LRPPRC, MIER3, ELK4, PIKFYVE, ZNF217, SOCS4, CDK13, USP37, ADCY9, DLC1, VPS13C, ACBD3, SMIM13, RP11-445J14.1, TBC1D12, CDKN1B, PSD3, SCYL2, CTD-2012B7.1, H2BC11, CAND1, PREPL, TGFB2, ZC3H11A, TMED7,
ARHGEF12, ZNF451, UHMK1, TGFBR1, THADA, TANC1, CLPTM1L, DNAJC13, H2BC9, DNAJC5, MSH2, ZNF679, HERC1, H2BC5, H3C8, FTCD, H2BC27P, USP24, SFTA3, EPC2, GON4L, EIF4A2, MRPS30, H3C12, ERCC6L2,
POMK, H2BC4, ZNF607, PLEKHJ1, TM9SF3, BRAF, ZBTB38, ZNF24, FAM199X, PIK3C2A, ZRANB1, RP1-34B20.21, DPY19L1, FBXL3, CDK17, CSPG4P10, UBR1, MEST, ARL5B, GOLM2, ZNF45, GLCE, SEL1L, SLFN11, DHX40,
KLHL24, EGLN1, ACSL3, ZDHHC20, H3C2, XPOT, RB1CC1, MEIOB, ZBTB6, MBNL1, HS2ST1, ZNF676, RBM12B, IL6ST, KIF5B, STK17B, RIMBP3C, ZNF776, RP11-823P9.3, DENND4C, CTDSPL2, GAPVD1, ARPP19, CCDC144NL, CTNNB1
